Structure: muscle cell of abdominal 7 ventral transverse muscle 1
Species: Drosophila melanogaster
Database: Alliance of Genome Resources curated wild-type expression
Description: Any muscle cell (FBbt:00005074) that is part of some abdominal 7 ventral transverse muscle 1 (FBbt:00058752).
Identifier: FBbt:00000951
Synonyms: A7 VT1 cell
Parent terms: is a muscle cell of A2-7 ventral transverse muscle 1; is a abdominal 7 transverse muscle cell; part of abdominal 7 ventral transverse muscle 1

Genes expressed here (2):
- htl (heartless): (embryonic stage 13, RNA in situ) PMID:8330538
- slou (slouch): (embryonic stage, immunohistochemistry) PMID:1980118
